# nuclear cap binding complex

Organism: Bos taurus
Source: Gene Ontology annotations
Aspect: cellular component
Evidence codes: IBA biological aspect of ancestor; IEA electronic annotation; ISS sequence or structural similarity

A conserved heterodimeric protein complex that binds to the 5' terminal cap structure m7G(5')ppp(5')N of nascent eukaryotic RNA polymerase II transcripts such as pre-mRNA and U snRNA. The consists of proteins known as CBP20 and CBP80, binds to cap structures in the nucleus, and is involved in pre-mRNA splicing, 3'-end formation, and RNA nuclear export.

Genes annotated directly (3):
- NCBP1 (nuclear cap binding protein subunit 1): part of, IEA
- NCBP2 (nuclear cap binding protein subunit 2): part of, IEA; ISS; IBA
- NCBP3 (nuclear cap binding subunit 3): part of, IEA

Identifier: GO:0005846
Synonyms: nuclear CBC
Parent terms: is a RNA cap binding complex
